Organism: Homo sapiens
Source: Gene Ontology annotations
Aspect: biological process
Evidence codes: IMP mutant phenotype

Genes annotated directly (6):
- CDC7: involved in, IMP PMID:17102137
- PTPRC (protein tyrosine phosphatase receptor type C): involved in, IMP PMID:1793833
- TIMELESS (timeless circadian regulator): involved in, IMP PMID:17102137
- TIPIN (TIMELESS interacting protein): involved in, IMP PMID:17102137
- UBE2L3 (ubiquitin conjugating enzyme E2 L3): involved in, IMP PMID:18946090
- UPF1 (UPF1 RNA helicase and ATPase): involved in, IMP PMID:16488880

Further genes annotated to more specific terms (128):
CCNE2, USP22, LATS1, PLK1, CDC25A, CDC23, CDK6, CKS1B, USP26, CDKN1B, PLK2, PPME1, CCNB2, CCNG1, SKP2, CCNJL, ACVR1B, CCNP, CDK1, CCND2, CDC34, USP29, CCNB3, AURKA, FOXM1,
CCND1, CDK2, GSPT1, MAP3K11, CDK4, ZNF324, TPD52L1, EPS8, PPP6C, NEK2, TACC3, USH1C, CDC27, CDC25B, FBXL7, EIF4E, CCNJ, AURKB, SPAST, LCMT1, PHF8, MELK, PLCB1, CUL4B, ANAPC1,
NDC80, BIRC5, MASTL, CUL2, CLASP1, CKS2, PPP2R2D, CUL1, TRIM71, EIF4EBP1, BCAT1, CHEK2, CCND3, CLASP2, PKMYT1, AKAP8, ARPP19, FBXO43, CCNI2, CAMK2A, PLK3, POLE, UBE2C, CCNG2, BRSK2,
NPAT, PIM2, ENSA, CCNO, CHMP2A, ABCB1, PIAS1, SPDYA, WEE1, ANAPC2, E2F3, LATS2, TAF2, DNM2, KDM8, CHMP4B, SKP1, KHDRBS1, CDK10, CHMP7, CDKN1A, RPS6KB1, CDK3, UBE2S, CCNI,
CCNB1, CCNE1, CDC20, RBX1, BRSK1, MNAT1, DBF4, NES, CACUL1, CUL5, CCNA2, CCNA1, RCC1, UBE2A, CDK14, MYC, USP37, CTDP1, CCNY, GPR132, CCNF, CUL4A, HINFP, FBXL15, CCDC57,
CDKN3, CDC25C, AKAP8L

GO term: cell cycle phase transition
The cell cycle process by which a cell commits to entering the next cell cycle phase.
Identifier: GO:0044770
Synonyms: cell cycle transition
Parent terms: is a cell cycle process
Child terms with annotated genes: meiotic cell cycle phase transition (2); mitotic cell cycle phase transition (122); metaphase/anaphase transition of cell cycle (7); cell cycle G2/M phase transition (49); cell cycle G1/S phase transition (72)
